# sinoatrial valve morphogenesis

Organism: Bos taurus
Source: Gene Ontology annotations
Aspect: biological process
Evidence codes: ISS sequence or structural similarity

The process in which the structure of the sinoatrial valve is generated and organized.

Genes annotated directly (1):
- MEF2C (myocyte enhancer factor 2C): involved in, ISS

Identifier: GO:0003185
Synonyms: SA valve morphogenesis
Parent terms: is a heart valve morphogenesis; part of sinoatrial valve development
